# eye photoreceptor cell stalk

Organism: Drosophila melanogaster
Source: FlyBase phenotype annotations (phenotypic class, or the anatomical structure affected)

Apically located membrane that supports the eye photoreceptor rhabdomere.

Genes whose perturbation gives this phenotype (9):
- crb (crumbs): crb<D88-3> (somatic clone) PMID:11850624; crb<11A22> PMID:16950127; crb<11A22> (cell autonomous, somatic clone) PMID:12361571; 3 more
- eys (eyes shut): eys<395> PMID:17011488; eys<734> PMID:17011488
- Med (Medea): Med<4> (somatic clone) PMID:16176948; Med<8> (somatic clone) PMID:16176948
- Moe (Moesin): Moe<PL54> (adult stage) PMID:31371377
- sdt (stardust): sdt<XN> (somatic clone) PMID:17603117; sdt<K85> (somatic clone) PMID:17603117; sdt<K70> (somatic clone) PMID:17603117; 4 more
- Slik (Sterile20-like kinase): Slik<1> (pupal stage, somatic clone) PMID:31371377; Slik<1> (adult stage) PMID:31371377
- Synd (Syndapin): Synd<661T> (adult stage) PMID:31371377
- vri (vrille): vri<5R7.2> (somatic clone) PMID:12835382
- yrt (yurt): yrt<75> PMID:16950127

Further genes annotated to more specific terms (3):
fra PIP82 NetB

Identifier: FBbt:00005883
Parent terms: is a cell component; part of eye photoreceptor cell
Child terms with annotated genes: photoreceptor cell R3 stalk (1); photoreceptor cell R5 stalk (1); photoreceptor cell R7 stalk (1); photoreceptor cell R8 stalk (2)
